# cellular response to glucose starvation

Organism: Nakaseomyces glabratus CBS 138
Source: Gene Ontology annotations
Aspect: biological process
Evidence codes: IEA electronic annotation

Any process that results in a change in state or activity of a cell (in terms of movement, secretion, enzyme production, gene expression, etc.) as a result of deprivation of glucose.

Genes annotated directly (3):
- CAGL0I04048g: acts upstream of or within, IEA
- CAGL0K06699g: acts upstream of or within, IEA
- BCY1 (cAMP-dependent protein kinase regulatory subunit BCY1): acts upstream of or within, IEA

Identifier: GO:0042149
Parent terms: is a cellular response to starvation
